Gene set: Cervical_cancer_cell_line
Species: Homo sapiens
Database: Enrichr library Jensen TISSUES
Set type: genes or proteins expressed in a tissue or cell type
Resource: http://tissues.jensenlab.org/

Genes (96):
- ACTB (actin beta)
- AKT1 (AKT serine/threonine kinase 1)
- ALB (albumin)
- ANXA5 (annexin A5)
- APOE (apolipoprotein E)
- BCL2L1 (BCL2 like 1)
- BECN1 (beclin 1)
- CA9 (carbonic anhydrase 9)
- CALM1 (calmodulin 1)
- CALM2 (calmodulin 2)
- CALM3 (calmodulin 3)
- CASP3 (caspase 3)
- CASP8 (caspase 8)
- CASP9 (caspase 9)
- CCNB1 (cyclin B1)
- CCND1 (cyclin D1)
- CD4 (CD4 molecule)
- CDC25C (cell division cycle 25C)
- CDH1 (cadherin 1)
- CDK2 (cyclin dependent kinase 2)
- CDKN1A (cyclin dependent kinase inhibitor 1A)
- CDKN2A (cyclin dependent kinase inhibitor 2A)
- CTNNB1 (catenin beta 1)
- CXCL8 (C-X-C motif chemokine ligand 8)
- CYCS (cytochrome c, somatic)
- EGF (epidermal growth factor)
- EGFR (epidermal growth factor receptor)
- EIF2AK2 (eukaryotic translation initiation factor 2 alpha kinase 2)
- EMD (emerin)
- EP300 (EP300 lysine acetyltransferase)
- ERVW-1 (endogenous retrovirus group W member 1, envelope)
- ESR1 (estrogen receptor 1)
- ESR2 (estrogen receptor 2)
- FOS (Fos proto-oncogene, AP-1 transcription factor subunit)
- GAPDH (glyceraldehyde-3-phosphate dehydrogenase)
- GJA1 (gap junction protein alpha 1)
- GLI3 (GLI family zinc finger 3)
- H2AX (H2A.X variant histone)
- H4C1 (H4 clustered histone 1)
- H4C11 (H4 clustered histone 11)
- H4C12 (H4 clustered histone 12)
- H4C13 (H4 clustered histone 13)
- H4C14 (H4 clustered histone 14)
- H4C15 (H4 clustered histone 15)
- H4C16 (H4 histone 16)
- H4C2 (H4 clustered histone 2)
- H4C3 (H4 clustered histone 3)
- H4C4 (H4 clustered histone 4)
- H4C5 (H4 clustered histone 5)
- H4C6 (H4 clustered histone 6)
- H4C8 (H4 clustered histone 8)
- H4C9 (H4 clustered histone 9)
- HIF1A (hypoxia inducible factor 1 subunit alpha)
- HPGDS (hematopoietic prostaglandin D synthase)
- HSP90AA1 (heat shock protein 90 alpha family class A member 1)
- HSPA5 (heat shock protein family A (Hsp70) member 5)
- HSPA8 (heat shock protein family A (Hsp70) member 8)
- HSPB1 (heat shock protein family B (small) member 1)
- HSPB2-C11orf52 (HSPB2-C11orf52 readthrough (NMD candidate))
- HSPB3 (heat shock protein family B (small) member 3)
- IFNA1 (interferon alpha 1)
- IFNB1 (interferon beta 1)
- IL6 (interleukin 6)
- IRF1 (interferon regulatory factor 1)
- JUN (Jun proto-oncogene, AP-1 transcription factor subunit)
- LAMP1 (lysosome associated membrane protein 1)
- MAP2K7 (mitogen-activated protein kinase kinase 7)
- MAPK3 (mitogen-activated protein kinase 3)
- MCL1 (MCL1 apoptosis regulator, BCL2 family member)
- MCM2 (minichromosome maintenance complex component 2)
- MCM7 (minichromosome maintenance complex component 7)
- MDM2 (MDM2 proto-oncogene)
- MIR7-3HG (MIR7-3 host gene)
- MMP2 (matrix metallopeptidase 2)
- MYC (MYC proto-oncogene, bHLH transcription factor)
- PARP1 (poly(ADP-ribose) polymerase 1)
- RB1 (RB transcriptional corepressor 1)
- RHOA (ras homolog family member A)
- SMARCA4 (SWI/SNF related BAF chromatin remodeling complex subunit ATPase 4)
- SPAG17 (sperm associated antigen 17)
- SRC (SRC proto-oncogene, non-receptor tyrosine kinase)
- SRSF1 (serine and arginine rich splicing factor 1)
- STAT1 (signal transducer and activator of transcription 1)
- STAT3 (signal transducer and activator of transcription 3)
- STK11 (serine/threonine kinase 11)
- TCF3 (transcription factor 3)
- TERT (telomerase reverse transcriptase)
- TF (transferrin)
- TFRC (transferrin receptor)
- TMCC1 (transmembrane and coiled-coil domain family 1)
- TNF (tumor necrosis factor)
- TOP1 (DNA topoisomerase I)
- TP53 (tumor protein p53)
- UBE3A (ubiquitin protein ligase E3A)
- XIAP (X-linked inhibitor of apoptosis)
- XRCC6 (X-ray repair cross complementing 6)
